ZNF561 (zinc finger protein 561)
Homo sapiens, ChEA3, ARCHS4 co-expression library

Content: the 300 genes whose expression follows the factor's most closely across public RNA-seq samples

Co-expressed genes (300):
MTND3P21, OR9I2P, EMC3-AS1, COPS7B, RPS8, THAP9, RPL12P40, SERP1, ENAH, ZNF850, RPS6P20, NUCB1, TLE5, SNRPF, NANOG, PPP1R9B, SDF4, PPP6R1, RAB1B, TOR1AIP2, CALM3, ZNF121, MTCO2P21, RAB5C, MRPL42,
WBP2, ZNF562, ZNF814, MINK1, CFL1, TMEM259, ATXN7L3, SBF1, EIF4E, GTF2H2, CHMP4B, GJC1, PFKL, PKN1, MMS22L, PPIL3, PLEKHM2, RPL36A-HNRNPH2, RAB35, CIC, GRINA, RRP15, INTS1, ZNF812P, TAGLN2,
P2RX5-TAX1BP3, ZIC2, GNB1, ZNF675, HELLS, ABHD17A, KCNAB2, OGFR, GRK2, STK33, LRRC37BP1, GTF2A2, PPP1R12C, ZNF8, LSM12, ANAPC2, PNPLA6, ACADVL, CFAP69, TMTC3, CLPTM1, TBC1D9B, PTPA, KNOP1, RPS27L,
CENPB, IQSEC1, EFHD2, KRTAP25-1, ARF3, SINHCAF, BAG6, ZNF480, PI4KA, DNAJC5, SRSF3, RPS6KA4, GGCX, DGKZ, PRKACA, INTU, HYPK, UPF1, USP5, FBXW5, EHBP1L1, NAPA, WEE1, ZNF286A, ADNP,
SART1, LMF2, SNRNP70, GNB2, KCTD18, MTCO3P29, MAPK8IP3, SALL4, TLN1, PRKCSH, FLOT1, ANXA6, MTAP, AKT1, ARHGDIA, ZNF566, SLIRP, CAPZB, TIGD1, OAZ1, TERF1, RPL23, TMEM33, MORF4L1, SZRD1,
PCDHB1, ABR, DNAJB2, AP2M1, FBRS, U2AF2, CFAP92, ZMIZ2, CCDC122, BTBD2, MAP7D1, DPP7, GNAI2, ARPC1B, MOGS, HNRNPUL2-BSCL2, SCAF1, RPAIN, TET1, PRRC2A, ITPK1, BAG4, FLII, L1TD1, CAMTA2,
GULP1, WDR12, TRIM72, ZNF273, TAOK2, ZNF738, OCLN, ABHD12B, NEURL4, SLC38A10, ZNF486, BSG, EML3, EXOSC6, DGCR2, APH1A, AEBP2, MEIOC, ZNF426, CYBA, NR6A1, ZFP42, TOLLIP, NELFB, SPRYD4,
GDI1, ZNF431, PFN1, CSK, PPP3R1, ZNF286B, INPPL1, RALY, FBXO22, PIAS2, TFAM, MFN2, PTK2B, CRIPTO, GLB1L3, PIP5K1C, WDTC1, PITPNM1, RPAP2, MGAT4B, PDCD5, PKM, SRSF6, RBM28, CA5A,
AASS, LASP1, ZNF93, ARID2, LLPH, MIR1915HG, QTRT2, DCAF15, RANBP17, MTCO2P1, ZNF320, ZNF891, PCDHA4, CSNK1G2, ESRRA, CMTR1, WDR1, ZNF865, DRAP1, GANAB, CORO1B, ATP1A1, ISY1-RAB43, KLHDC3, TMEM170A,
CCDC144BP, ARHGEF2, TFE3, BMPR1A, INF2, TSC22D4, RPS3AP46, PGBD4, CHMP1A, ORC4, MIB2, NAA15, DVL1, UTP11, EHD1, RPL15P21, FAM221A, TRMT10C, ZNF626, TRAF7, CAPN1, PGAP6, RPL22L1, DEFB113, CCDC169,
CLCN7, ZNF100, SUN2, MTND3P23, MSN, PBXIP1, ZDHHC15, CSNK1A1, PRPF19, SF3A2, LENG8, STXBP4, CLSTN1, ZBTB8B, CBX7, ZER1, VSIG10, PCNX3, XAB2, DNMT3A, HTN1, SACK1F, MRPS18C, SHISA9, AKR1B15,
NDUFS7, NDUFAF2, SNRPD1, SPATA6L, ARAP1, ATP6V0C, ARF1, KIFC2, FBXO48, P4HB, CCDC90B, DNM2, LRP6, MYO9B, GNL3, MTCH1, CLN5, SBNO2, PACS1, PRKAR1B, ZNF385C, TCF23, RAPGEF1, NR1H2, RAB11B
